blepharophimosis-impaired intellectual development syndrome
Xenopus laevis, Alliance of Genome Resources disease annotations

A syndrome that is characterized by a distinct facial appearance with blepharophimosis and global development delay and that has material basis in heterozygous mutation in the SMARCA2 gene on chromosome 9p24.

Identifier: DOID:0081442
Synonyms: BIS; SMARCA2-related blepharophimosis-intellectual disability syndrome
Parent terms: is a autosomal dominant disease; is a blepharophimosis; is a intellectual disability; is a syndrome
Evidence codes: IEA electronic annotation

Associated genes (2):
- smarca2.L (SWI/SNF related BAF chromatin remodeling complex subunit ATPase 2 L homeolog): implicated via orthology, IEA based on SMARCA2 (Hsa)
- smarca2.S (SWI/SNF related BAF chromatin remodeling complex subunit ATPase 2 S homeolog): implicated via orthology, IEA based on SMARCA2 (Hsa)
